Organism: Rattus norvegicus
Source: Gene Ontology annotations
Aspect: cellular component
Evidence codes: IBA biological aspect of ancestor; IEA electronic annotation; ISO sequence orthology

Genes annotated directly (1):
- Atg14 (autophagy related 14): is active in, IBA | located in, IEA; ISO

GO term: extrinsic component of phagophore assembly site membrane
The component of the phagophore assembly site membrane consisting of gene products and protein complexes that are loosely bound to one of its surfaces, but not integrated into the hydrophobic region.
Identifier: GO:0097632
Synonyms: extrinsic to phagophore assembly site membrane
Parent terms: is a extrinsic component of organelle membrane; part of phagophore assembly site membrane
